# HDR Thru Homologous Recombination (HRR) R-HSA-5685942

Organism: Homo sapiens
Source: Enrichr library Reactome 2022
Set type: genes taking part in a curated pathway
Resource: https://reactome.org/download-data

Genes (67):
ARTN, ATM, ATRIP, BARD1, BLM, BRCA1, BRCA2, BRIP1, CHEK1, DNA2, EME1, EME2, EXO1, GEN1, HUS1, KAT5, MRE11, MUS81, PALB2, PCNA, POLD1, POLD2, POLD3, POLD4, POLE,
POLE2, POLE3, POLE4, POLH, POLK, POLR1A, POLR1B, RAD17, RAD50, RAD51, RAD51AP1, RAD51B, RAD51C, RAD51D, RAD9A, RAD9B, RBBP8, RFC2, RFC3, RFC4, RFC5, RHNO1, RMI1, RMI2, RPA3,
RPS27A, RRAD, RTEL1, SEM1, SERPINA2, SLC19A1, SLX1A, SLX4, SPIDR, TOP3A, TOPBP1, UBA52, UBB, UBC, WRN, XRCC2, XRCC3
